Organism: Homo sapiens
Source: Probes & Drugs

Targets (4):
- CYP1A2 (cytochrome P450 family 1 subfamily A member 2): biochemical pActivity 4.95
- HSD17B10 (hydroxysteroid 17-beta dehydrogenase 10): biochemical pActivity 8.2
- KDM4E (lysine demethylase 4E): biochemical pActivity 4.5
- LMNA (lamin A/C): biochemical pActivity 7.35

Compound: PD231389
